ATP8B2
Homo sapiens, Harmonizome dataset Pathway Commons Protein-Protein Interactions

ATPase, aminophospholipid transporter, class I, type 8B, member 2. The protein encoded by this gene belongs to the family of P-type cation transport ATPases, and to the subfamily of aminophospholipid-transporting ATPases. The aminophospholipid translocases transport phosphatidylserine and phosphatidylethanolamine from one side of a bilayer to another. Alternatively spliced transcript variants encoding different isoforms have been identified. [provided by RefSeq, Jul 2008] (NCBI Entrez Gene Database, 57198)

Link: http://www.ncbi.nlm.nih.gov/gene/57198
Set type: interacting protein
Association: protein-protein associations from low-throughput or high-throughput protein-protein interaction data
Measurement: association by data aggregation

Genes (3):
CDC50B CDC50A UBC
